Organism: Homo sapiens
Source: Enrichr library DepMap CRISPR GeneDependency CellLines 2023
Set type: genes whose CRISPR knockout reduces the fitness of a cancer cell line
Resource: https://depmap.org/

Genes (371):
QRSL1, CTDNEP1, RNF123, SMARCD1, PER2, MYO1H, NDUFA5, TWNK, PMVK, FASTKD5, ERAL1, NSMCE2, POLG2, PPP2R2A, ARL10, CHTOP, ATP5MG, OR7G2, MED7, LAGE3, NDUFAF5, NDUFB6, BCS1L, PTMS, NDUFA10,
OR10C1, CCDC6, DPPA5, BHLHA15, COX5B, GCSH, COX10, TMEM41B, MRPL20, ATP5MGL, PRORP, OR1E2, H2AC8, NDUFA9, MTFMT, CDC25B, MIPEP, NDUFA3, DICER1, FAM50A, COQ2, UQCRQ, HES7, ALDOC, PRUNE1,
FDX1, IMPDH1, NISCH, PTTG1, NDUFV2, KRTAP5-1, NDUFAF7, FARS2, COQ5, UBIAD1, CCDC51, CMC1, HAX1, COQ7, H3C4, MRPS9, MRPL54, H2BC3, TUFM, CDH2, TFB1M, PPP6R3, RHOA, AASDHPPT, MRPS7,
CARS2, ATP1B3, ECSIT, THAP5, AVP, LLPH, KRAS, SLC25A51, DHX30, SLX9, TMX2, TRUB2, NUBPL, NDUFAF3, SLC6A8, FLII, GATB, COX11, LGALS9B, MRPL50, RARS2, SCO2, ATP23, MAPK1, KRT33A,
TUBB4B, COA5, MRPS25, LANCL3, SAMD4B, NDUFV1, DPH1, MRPS18B, MRPL9, PIMREG, PTCD1, HNRNPA1L2, IKBKG, DPH2, MRPL23, TSPYL5, METTL17, NDUFS1, COA6, PYURF, CLUH, AURKAIP1, RCC1L, AARS2, NPEPPS,
LENG8, ATP5PO, TYRO3, TEFM, COA3, LRRC37B, NDUFB2, TDG, VTI1B, SSBP1, EGLN1, PPY, DPY19L2, UQCR11, SUCLA2, NDUFB4, MRPS17, UQCRB, OLFML3, CA5A, BBLN, CDK2AP1, POLG, PSD4, NUP35,
LARS2, PDSS1, GFM1, NDUFC1, MRPS31, PARN, MYO18A, GPATCH1, ITGAV, KRABD5, PET117, OR4K1, TSC22D2, TRMT10C, ATP5MC1, SBK1, RPIA, YAP1, FASN, MRPL22, NOA1, NDUFB8, DCAF15, PCNP, MRPL2,
MRPL18, PDZK1, SLC7A1, INHBE, NSUN4, IMPDH2, SLC25A19, NDUFS2, PTBP1, HIKESHI, FBLIM1, SLC25A26, COX4I1, SEPHS2, MRPL58, MRPL24, MRPL28, SDHB, FBXL5, ATP5PF, NGRN, NDUFS3, NDUFS7, NDE1, MUS81,
NDUFA13, METTL15, TWF1, TBC1D28, PRDM10, ATP5ME, CPAMD8, SPACDR, SLC4A5, UBE2S, TMEM242, PKN3, GLRX5, NME6, CNIH4, SDHA, ZER1, HARS2, COX6B1, GRSF1, FANCM, MRPS26, NDUFA1, IPPK, SCNM1,
PARS2, MAP1LC3B, MRPS35, E2F1, LIAS, CUL2, UQCR10, EARS2, MRPL46, MRPL12, ARF6, PRCC, ATPAF2, ABHD11, GATC, LCE3A, COXFA4, MRPL47, ARHGEF5, MTO1, HIGD2A, CNN2, SPACA7, PPP6C, UMPS,
MRPL17, YPEL3, UQCC2, YME1L1, MTERF4, SURF1, UBE4B, ZNF322, COX18, COA7, INTS14, NDUFA6, COX15, MRPL14, HAPLN2, DMAC1, TPRKB, DDN, KIF18B, SLC25A5, PIGH, FBXL6, CAD, COX14, MRPL40,
NDUFAF6, EIF4H, RHOF, NARS2, NDUFAF4, TEPSIN, SLC25A38, KCNJ4, NDUFB11, FOSL1, UBE3A, OR4C46, MRPS27, NRDC, MRPS18C, GJA3, MTG1, TRIT1, MRPL3, DNAJA1, FBXO42, PTP4A1, NDUFA8, PPARGC1B, MRPL48,
GFM2, UBE2F, MTRF1L, MRPS28, RAB13, SMPD4, SLC39A10, SSBP3, EFNA3, NDUFB5, RNF7, FASTKD4, NME2, COX6C, DDX28, RELA, SLC4A7, ARID5A, CREBBP, RTN4IP1, ADSS2, DLST, MED24, MRPS6, ITGB5,
EHMT2, NFATC2IP, ALDH18A1, SDC1, NDUFA2, IBA57, TIMMDC1, TMSB10, MKRN1, H3C1, CCNC, TOR2A, SETD1B, MRPL11, WARS2, SLC25A10, IFITM2, PC, TNNT2, PITRM1, MRPL16, MRPS2, LIPT1, STARD7, MRM2,
MRPL15, AKTIP, MCMBP, DARS2, IDH3A, ASF1B, B3GNT4, DPPA2, DLD, MZF1, CRYGD, HSD17B10, CORO6, NFU1, ACAD9, FERMT2, FOXRED1, RHPN1, PRR22, CYC1, EAF1

Gene list: SW756
